Organism: Mus musculus
Source: Gene Ontology annotations
Aspect: biological process
Evidence codes: IBA biological aspect of ancestor; IDA direct assay; IEA electronic annotation; IMP mutant phenotype; ISO sequence orthology

Genes annotated directly (11):
- Adgrl2 (adhesion G protein-coupled receptor L2): involved in, IDA PMID:28972101; IDA PMID:30792275
- Adgrl3 (adhesion G protein-coupled receptor L3): involved in, IDA PMID:30792275
- Clstn3 (calsyntenin 3): involved in, IMP PMID:24094106
- Cntnap2 (contactin associated protein-like 2): involved in, IMP PMID:23074245; IMP (part of maintenance of synapse structure; occurs in pyramidal neuron) PMID:31141683
- Grid2 (glutamate receptor, ionotropic, delta 2): involved in, IEA; ISO
- Lingo2 (leucine rich repeat and Ig domain containing 2): acts upstream of or within, IMP (occurs in neuron; happens during response to xenobiotic stimulus) PMID:39443477
- Lrrc4 (leucine rich repeat containing 4): acts upstream of or within, IMP PMID:16980967 | involved in, IBA
- Nlgn1 (neuroligin 1): involved in, IDA PMID:22960622; IMP (results in development of glutamatergic synapse) PMID:26440732
- Nptn (neuroplastin): acts upstream of or within, IMP PMID:24554721
- Plxnb2 (plexin B2): involved in, IMP PMID:29981480
- Srgap2 (SLIT-ROBO Rho GTPase activating protein 2): involved in, IMP PMID:27373832; ISO

Further genes annotated to more specific terms (14):
C1ql2 C1ql3 Csmd2 Nlgn2 Nptx1 Nrxn1 Nrxn2 Nrxn3 Ntrk3 Pten Reln Shank3 Slitrk3 Zdhhc12

GO term: excitatory synapse assembly
The aggregation, arrangement and bonding together of a set of components to form an excitatory synapse.
Identifier: GO:1904861
Synonyms: excitatory synapse formation
Parent terms: is a synapse assembly
Child terms with annotated genes: postsynaptic density assembly (14)
